Eosinophils, Embryoid body
Homo sapiens, singleCellBase

Papers: Expression of RUNX1-ETO Rapidly Alters the Chromatin Landscape and Growth of Early Human Myeloid Precursor Cells
Tissue: Embryoid body

Markers, PMID 32460028 (1):
CEBPE
